# SMAD9 (SMAD family member 9)

Organism: Homo sapiens
Source: ChEA3 tissue library, endocrine glands
Content: genes co-expressed with the factor in samples of this tissue

Co-expressed genes (299):
NEBL, BCL2, ID4, SLC26A7, PRKX, CDON, PLEKHH1, FOXE1, TRMT9B, PARP8, WDR72, BMPR1A, FCGBP, IRS4, SASH1, SCUBE3, TMT1A, ELMO1, TRIM2, TPO, CCDC85A, PLA2R1, HOOK3, PWWP3B, USP54,
SLC20A2, CLN5, TSHR, NR3C2, SLC1A1, LRP8, AHCYL2, ADD3, SACK1B, OCA2, OCLN, RP11-529A4.4, SLC4A4, PFKFB2, ZNF804B, SDC2, LRIG3, MATN2, STXBP5L, CSGALNACT1, DNAH7, BMP8B, RAPH1, CYBRD1, LRIG1,
TFCP2L1, IYD, RP11-56H7.2, MAGI1, PARM1, ARHGAP6, GLUL, SMAD6, MTND1P21, LRP1B, IPCEF1, AC117947.1, PAX8, SEMA3D, SPG11, ASAH1, SLC25A15P3, CTD-2182N23.1, ST6GALNAC3, APBB2, LPCAT2, WWOX, SYNE2, SLC26A4, CDH16,
SNED1, PRTG, ADGRA3, ZMAT4, NPNT, NFIA, PKHD1L1, RP11-114N19.5, KIT, TG, COL23A1, SLC5A8, BMP8A, PRDM16, RNF144B, RYR2, CD24, LIPG, TMEM50B, PRR15L, VPS13D, AC009237.17, AC009238.7, RP11-528A10.2, RP11-73M18.11,
ISM1, IRS1, ACADL, CRYBG3, MYO9A, MAOA, TEX47, RP11-335E14.1, SENP6, LRP2, NTRK2, RP11-1J11.1, ARAP2, MPPED2, SH3BGRL2, SPTLC3, RP11-231N9.1, ARID1B, AFF1, BNIP3P18, DOCK5, GALNT17, FGFR2, TFF3, NT5C2,
SETX, AP000857.2, STOX2, DYNC2H1, HINT2P1, POLI, ACOT11, ID1, TNFRSF11B, PREX2, MAN1A2, WSCD2, PRDM11, IVD, CTAGE4, OR2A13P, RPS26P21, SBF1, OR2AO1P, ARHGEF5, RP11-95P9.1, RP11-1007J8.1, FAM204CP, PRKCQ, EPB41L4B,
ATOH8, GRHL2, HECTD4, CCNL2P1, ARHGAP31, AC005588.2, CFLAR, ZNF254, CREB3L2, PTPN4, RPL12P20, RP11-403I13.10, SSR1P1, CPLANE1, PHKBP2, KDM4B, TDRD9, RPL17P3, DIO1, AC124312.1, GARIN6, FZD1, CTAGE8, GOLGA8N, AC093826.1,
ZNF148, FMOD, CYP51A1P3, MYO5C, RFFL, RALGAPA2, EPHA3, SYNDIG1, DIO2, SACK1F, DPY19L2, TACC2, ATP8A1, PPP1R13B, GLIS3, ZBTB20, KIAA1671, LRRC2, PARD6G, MTARC1, MTCH1, PTPN21, RP11-712B9.6, GALNT18, ST3GAL1,
RP11-629O1.3, LIN7A, MTND2P11, MAGI3, HSD17B4, RP11-419L20.2, ZBTB16, AC010740.1, BMP7, GPX3, RAP1GAP, CUBN, ZNF826P, KRT19P2, STARD13, PAK3, TENM4, AF196972.3, SLA, OR2A7, ITPR1, HIRA, DOCK1, RP11-655B23.1, OXCT2,
IGFBPL1, HLF, RP11-299A16.1, EPB41L5, RP11-277I20.2, FBXL3, CCDC146, LIFR, LTBP2, PDE8B, IGSF9B, SETBP1, ZNF859P, KLF13, SMAD2, AR, RP11-598O12.1, LONP2, RP11-476C8.2, FAAH, MGAT4C, CCT4P2, BLTP1, RIOX2, FRAS1,
CAPN7, PBX4, MTND4LP9, TMEM123, PRAG1, SORD, ADAM32, CWH43, HOMER1, SORBS2, DEPTOR, ZNF571, AL596220.1, HIPK3, OR7E85P, PTPN13, FHDC1, MYOC, SNTA1, PATJ, OR2A2, FBXO15, CMTM4, N4BP2, GNA14,
BNIP3P16, EDN3, TXNL1, RP11-689E3.2, STX12, GAL3ST3, NKTR, MTR, NOPCHAP1, GTF2I, RIC8B, AMELX, RP11-255E6.5, SORT1, ANGPTL1, UBTFL5, KDM1B, DDX10P1, HSD17B3, RP11-677M14.6, DICER1, SESN3, CELSR2, UTRN
